PFOCR Pathways 2023
Organism: Homo sapiens
Source: Enrichr
Each entry lists genes read from a pathway figure of a published paper.

PMC7007115 F2: PPARA, RHEB, IGF1, TSC2, TSC1, HIF1A
PMC6916696 F1: CDH2, CDH1, PTEN, PDK1, MTOR
PMC7164363 F7: JUN, FOS, TRAF3, TRAF2, ELK1
PMC7260582 F1: EGF, STAT3, HGF, MET, MTOR, EGFR
PMC7602614 F2: CD4, STAT1, STAT3, STAT4, STAT6, GATA3, FOXP3
PMC7884467 F1: KL, GSDMD, NLRP3, FADD, CASP1, PTMS, TLR4
PMC7969667 F10: TH, TRAF6, TIRAP, TLR4, MDM2, SDHA
PMC7554875 F1: MYD88, SP2, IRAK1, IRAK4, TNF
PMC7400218 F5: MYD88, AK1, TRAF6, IRF3, RAC1, TNF, HIF1A, TLR4
PMC7185085 F1: ERBB4, VWF, ERBB2, MAK, TLR4, ICAM1
PMC7293394 F1: CR1, BCR, CR2, CP, CD46, C2, CS, C3
PMC7845653 F3: TGFB1, NOTCH1, JAG1, NOTCH2, SIRT6
PMC8034456 F8: FNDC5, FGF15, IRS1, MYOG, FGF19, UCP1, TFAM, NRF1
PMC6859340 F7: TCF7L2, APC, WNT3A, PDX1, NEUROD1, CDC42
PMC6952948 F5: MYC, UAP1, GLS, FOXO4, FOXO3
PMC7796017 F2: RHEB, MLST8, FGFR1, RICTOR, MTOR, EGFR, IGF1R
PMC7064362 F5: TEC, SYK, TRAF6, FOS, BTK, BLNK, NFATC1
PMC5653517 F1: ERBB3, MITF, NF1, MET, BRAF, EGFR, IGF1R
PMC4344844 F2: FGF7, FGF10, GAB1, PTEN, GRB2, MTOR
PMC7035145 F13: ANO1, PDGFRA, ELN, NOS1, VIP
PMC7180799 F6: BAD, BCL2, BAX, MTOR, LPA
PMC6320319 F1: TG, SP1, TCF7L2, ROCK2, LRP6, MYH11
PMC7894323 F6: CDK6, CDK4, CDK2, CDK1, SOX9, FRS2, GRB2, MTOR
PMC7733318 F8: TGFB1, SMAD3, ZEB1, PSG9, SMAD4, ANGPTL4, TGFBR1, TGFBR2
PMC5925761 F1: TIGAR, MTHFD2, MYC, PHGDH, KRAS, ATF4, PSPH
PMC6738120 F1: PLP2, PTEN, BRAF, GRB2, MTOR, EGFR
PMC7239059 F5: SARS1, ACE, CBS, LOX, CNTRL, TMPRSS2, CUL2, COMT
PMC7798015 F2: IGF2R, WIF1, VWF, GDF5, IGF1, IGF2, FGF2, EGFR
PMC6923491 F1: GSK3B, BDNF, MAK, GAB1, CRK, FRS2, GRB2, NGF
PMC7921839 F2: ATG10, ATG14, ATR, ATG5, ATG13
PMC6451295 F3: MFAP5, CD63, FGF15, FGF19, SIRPA, MUC16, EGFR
PMC7432326 F1: TLR2, BCR, APC, HSF1, TLR4, FOXP3
PMC6250852 F1: MYD88, CDH5, VCAM1, TLR4, ICAM1
PMC7663396 F1: TGFB1, SRC, STAT3, MTOR, EGFR, JAK1
PMC7355854 F1: ARG1, DDAH2, ARG2, DDAH1, ASL
PMC6660835 F1: MAVS, TBK1, DUSP1, TST, MRPL18
PMC7425302 F1: APC, IFNGR1, CSF1, IFNG, CD80, CTLA4, B2M
PMC6538889 F1: NR1I4, CA2, JUN, APC, LRP6, LRP5, RAC1
PMC5006677 F1: IRS1, RHEB, IGF1, TSC2, TSC1, PDK1
PMC7672029 F4: TF, F11, AGL, TRF, CRY1, F2
